# ZNF783 (zinc finger protein 783)

Organism: Homo sapiens
Source: ChEA3 tissue library, prostate
Content: genes co-expressed with the factor in samples of this tissue

Co-expressed genes (300):
RP4-800G7.2, CUL9, ZNF862, DDX39B, TUBGCP6, GIGYF1, PILRB, SLC12A9, SYNGAP1, SPPL2B, MZF1, ENGASE, TSNARE1, LRCH4, TECPR1, PPP6R2, ENTPD6, NISCH, RGL2, PLXNB3, PLXNB1, NBEAL2, FAM193B, DOCK6, SUGP2,
TSPOAP1, AP5Z1, ZNF444, HOOK2, APBB3, CABIN1, PARP10, MAU2, ZACN, ARAP1, PKD1, MAPK8IP3, MICALL2, FHIP2B, CDK5RAP3, CCDC57, CHPF2, HSF4, CUL7, PICK1, CICP14, GPT, AGAP3, ULK1, SGSM2,
ERBB2, STK36, GGA1, LENG8, PKD1P1, ANKRD13D, IDUA, RP11-274B21.3, CSNK1D, BRAT1, PRKRIP1, HMGXB3, ATG4B, GRK2, TMEM184A, PPIL2, TNRC18, MLLT6, ZNF76, PKD1P6, ARFGAP1, SIN3B, RP11-274B21.4, EXD3, NPEPL1,
ZC3H7B, POFUT2, INPPL1, HDAC7, TSC2, MAN2C1, TNK2, RXRB, DNAH1, KDM4B, ZNF316, FOXK1, KMT2B, AP1G2, USP20, CNOT12, NSUN5P1, CYBC1, RECQL5, TBC1D16, TBC1D17, STAG3L5P, NOXA1, LFNG, PLA2G6,
TSC22D4, SNRNP70, DBNL, CDK10, TMEM94, CAPS, UVSSA, SLC26A1, ZXDC, RP11-5A19.5, D2HGDH, PCED1A, TOP3B, LPIN3, PRR12, WASH2P, DGKD, TBC1D9B, NPDC1, TRRAP, ZZEF1, TMC6, ARVCF, CPT1B, TOM1,
PLCG1, MCM3AP, STAG3L1, PRRC2B, GLI4, COL5A3, GAK, FLCN, TTYH3, LIME1, PACS2, CRTC1, SGSH, SH3GLB2, LAMB2, ZFTRAF1, LRP5L, FAAP100, GBA2, PLXNA3, SH2B1, GRID2IP, DXO, CHD3, ANKZF1,
SPDEF, TMC4, RP11-958N24.1, HEXD, OBSCN, WDR90, PIGG, MYO9B, PNPLA7, PLXNB2, MUM1, PCDHGC5, HID1, TAF1C, GABBR1, AKAP8L, EXOC7, ASPSCR1, TEPSIN, STAT2, PIP5K1C, RTEL1-TNFRSF6B, CCDC159, AKT2, CYTH2,
HDAC10, GATD1, PIEZO1, ADCY6, FBXL8, EHMT1, UNK, KRABD3, SLC4A3, DPH7, MEGF8, WDR6, CSAD, RREB1, QTRT1, CBFA2T2, LEMD2, KCTD7, PROB1, OBSL1, RP11-1212A22.1, SLC38A10, RAI1, PROM2, RABEP2,
FAM156A, PSD4, NPIPA1, TYK2, MVB12B, CAPN10, MYO15B, AGFG2, GPSM1, KLC4, GOLGA3, ZMIZ2, PTOV1, FCGBP, SBF1, RGL3, DNAJB2, WNK2, CMTR1, KMT2D, SDHAP2, IQCE, LMF1, SGSM3, BICDL2,
PTPN23, SPTBN2, ZNF692, GAA, HPS4, GOLGA2P7, IGHMBP2, CPAMD8, HERC2, PTPRS, SNED1, ZSWIM8, LRP1, ZNF517, NFATC4, TJAP1, ARHGAP33, CIRBP, TRPV1, PHF1, STRA6, SLC25A42, SEC16A, TLE2, JPH2,
PNKP, IGSF9B, CAMSAP3, FLYWCH1, ANAPC2, NCOR2, BRF1, MAFK, LRRC14, SACK1F, NUMA1, KLHL36, KIFC2, BBS5, IQSEC1, SEMA4C, AKAP17A, CARD14, SHANK2, COL4A5, PPP1R16A, PHKA2, PI4KA, NADSYN1, TNS2,
PGPEP1, PHF2, DNMT3A, P4HTM, ZNF251, CRELD1, CPLX1, SLC26A11, CRACR2B, ZNF853, MYO18A, TMEM86B, ZGPAT, ZSCAN25, NINL, LTBP3, KMT5C, NCKAP5L, MGAT1, CRAMP1, CUX1, CUEDC1, COL1A1, TOM1L2, DENND6B
